microRNA: hsa-miR-455-5p
Species: Homo sapiens
Database: ENCORI (starBase), predicted sites supported by Argonaute CLIP-seq

Targets (1153):
AAGAB AAR2 AASDHPPT ABCA1 ABHD14B ABHD17C ABHD5 ABL1 AC002310.4 AC004223.3 AC004922.1 AC011462.1 AC015813.2 AC068831.6 AC068946.2 AC073508.2 AC093668.1 AC120057.2 AC132217.2 ACBD3 ACOX3 ACSL6 ACTB ACTN1 ACTR1A
ACVR1B ADAR ADARB1 ADCY9 ADD3 ADIPOR2 ADNP AEN AFAP1L1 AFF1 AFF4 AGFG1 AGFG2 AGPAT3 AHI1 AK2 AK5 AKAP10 AKAP12 AKAP13 AKAP8 AKAP9 AL135905.2 AMMECR1 AMMECR1L
ANAPC16 ANKRD10 ANKRD13A ANKRD2 ANKRD27 ANKRD50 ANKRD52 ANKS6 ANKZF1 ANLN ANTXR2 ANXA7 AP1S2 AP5B1 APEX2 APOB AQP4 ARFGEF2 ARFGEF3 ARHGAP12 ARHGAP35 ARHGEF12 ARHGEF17 ARID1A ARID3B
ARID4B ARL1 ARL5A ARPC1A ARRDC3 ASAP1 ASPH ATF2 ATG12 ATG16L1 ATG9A ATL2 ATP11A ATP11C ATP13A3 ATP2B4 ATP5F1E ATP5IF1 ATP6V0E1 ATP6V1C1 ATRNL1 ATRX ATXN1 ATXN2L AUH
AVL9 B4GALNT1 BABAM2 BAZ1B BAZ2B BCAP29 BCAP31 BCKDHA BCL2L2 BCL3 BCL9 BDKRB2 BEND3 BEND4 BET1 BHLHE40 BIRC5 BMI1 BMP2 BMP6 BMP7 BMPR1A BMPR2 BOD1 BOK
BRCC3 BRD1 BRD10 BRK1 BRPF3 BTBD2 BTBD3 C11orf24 C12orf75 C19orf12 C1orf198 C5orf24 C6orf89 C9orf85 CAB39 CACNA2D1 CACUL1 CADM1 CALM2 CAMKV CAMSAP1 CAMTA1 CAPN15 CAPRIN1 CAPZA1
CASP3 CASQ2 CAST CAVIN2 CBX7 CCDC12 CCDC137 CCDC43 CCDC6 CCDC93 CCL22 CCM2 CCN1 CCND1 CCND2 CCNI CCNL1 CCNL2 CCNT1 CCNT2 CCSAP CD164 CD274 CD2AP CD47
CDC42BPB CDC42SE1 CDC50A CDCA8 CDH13 CDIPT CDK17 CDK5R1 CDK6 CDKN1B CDKN3 CDS2 CDV3 CEBPB CELF1 CELF2 CEMIP2 CENPN CENPO CEP55 CERS2 CETN2 CGGBP1 CGN CHIC1
CHM CISD1 CLCN7 CLGN CLIP4 CLTC CMTM4 CNN2 CNOT12 CNOT6 CNOT6L CNOT7 COG5 COL4A1 COL4A5 COPS8 COQ10B CORO7 COX6A1 CPA4 CPD CPEB4 CPED1 CRCP CREB3L2
CREBRF CRKL CSE1L CSF2RB CSNK1G3 CTDSP2 CTDSPL2 CUX1 CYB561 CYP2S1 CYP2U1 DBNL DBT DCAF12 DCPH1 DCTD DCTN5 DDAH1 DDX17 DDX21 DDX24 DDX3X DDX3Y DEGS1 DEK
DEPDC1 DEPDC1B DESI2 DFFA DGCR2 DHFR DHTKD1 DHX29 DHX40 DHX8 DICER1 DIDO1 DIP2B DIRAS2 DKK3 DLST DMTN DMXL1 DMXL2 DNAJA4 DNMBP DOCK10 DOCK4 DOCK5 DRAM1
DSN1 DSTN DTNA DTX4 DUS4L-BCAP29 DUSP1 DUSP3 DYM DYNC1LI2 DYRK1A E2F3 EDA2R EEA1 EEF1AKMT2 EEF1AKMT3 EEIG1 EGFR EGR3 EHD4 EID1 EIF1AD EIF1AX EIF2AK1 EIF4A2 EIF4H
ELAPOR2 ELMO2 ELMOD2 ELOVL4 ELOVL5 ELOVL6 ENAH ENC1 ENPP6 ENSA EPAS1 EPDR1 EPG5 EPHA3 EPHA5 EPN2 ERCC6 ERICH3 ESYT2 ETFRF1 ETS1 ETS2 ETV1 EXPH5 EXTL3
F3 FADS1 FADS3 FAF2 FAM219B FAM241A FAM3C FAM53C FAR1 FBXL18 FBXL5 FBXO28 FBXO30 FCRLA FGF12 FGF13 FGFR3 FGFRL1 FHIP2A FIGN FILIP1 FITM2 FKBP1A FKBP4 FKBP9
FLNC FLOT2 FMNL2 FN1 FNDC3A FNDC3B FOXN3 FOXO1 FRMD6 FRS2 FRZB FSCN1 FZD5 G3BP1 G3BP2 G6PD GABARAP GABRB2 GALNT1 GALNT13 GALNT4 GANAB GASK1B GATA4 GDAP1
GDAP2 GFER GFRA1 GINS1 GIT2 GLCE GLIPR1 GLIS3 GMEB1 GMFB GNA12 GNAI1 GNAI2 GNAQ GNB1 GNB4 GNE GNG12 GNG4 GNPTAB GOLGA1 GOLGA7B GOLM2 GPBP1 GPNMB
GPR107 GPR137C GRIA2 GRPEL2 GRSF1 GSPT1 GSTM3 GUCD1 GUCY1B1 GUF1 HAS3 HAUS5 HCFC1 HCFC2 HECTD2 HEXB HHIP HIPK1 HIPK2 HIPK3 HIVEP1 HM13 HMGA2 HMOX1 HNRNPA3
HNRNPC HNRNPH2 HNRNPL HOXB6 HSD17B4 HSD3B7 HSPB8 HUS1 IARS1 IER3IP1 IFNAR1 IFNAR2 IGF1R IGF2 IGF2BP1 IGFBP5 IGSF3 IKBKE IKZF2 IL1R1 IL21R IL2RB ILKAP ILRUN INHBB
INO80D INTS14 INTS6 IPO7 IPO8 IQGAP1 IREB2 IRS4 ITCH ITGA2 ITGA3 ITGA8 ITGAV ITPRIPL2 IVNS1ABP JAM3 JAZF1 JCAD JDP2 JMY KBTBD4 KBTBD8 KCNC4 KCNJ2 KCTD12
KCTD20 KDM3A KDM3B KDM6A KDM6B KDR KDSR KHDC4 KIF13A KIF1A KIF1B KIF3A KIF3B KLF12 KLF9 KLHL15 KMT2D KPNA1 KPNA3 KPNA6 KRAS L3MBTL4 LAMC1 LAMP3 LAPTM5
LARP4 LARP4B LASP1 LCOR LGSN LHFPL2 LIF LIFR LIMA1 LIMCH1 LIN28B LITAF LMBR1 LMO3 LNPK LONRF1 LPCAT3 LPGAT1 LPIN1 LPL LPP LRIG3 LRP2 LRRC57 LRRC58
LRRC8B LSS LUC7L3 LYPD3 LYRM7 LYSMD3 LYVE1 M6PR MAFG MAGI3 MAN1A1 MAN2A1 MANEA MAP3K20 MAP3K5 MAP4K4 MAP7D2 MAPK14 MAPK1IP1L MARCHF5 MARCKS MARS2 MATR3 MAX MBNL1
MBNL2 MBNL3 MCFD2 MDFIC MDM4 MEA1 MECP2 MED13 MED13L MED28 MEF2A MEMO1 MEST METAP1 METTL21A MEX3C MFAP3 MFHAS1 MFN2 MGAT4A MGAT5 MGLL MGRN1 MIB1 MID1
MIER1 MIER3 MKI67 MKRN1 MLEC MLLT10 MN1 MOB4 MORC3 MOSPD1 MPHOSPH9 MPV17 MREG MRFAP1L1 MROH7-TTC4 MRPL19 MRPL30 MRPL33 MRPL50 MRPS27 MRTFB MS4A1 MSL1 MTERF1 MTF2
MTFR1 MTHFD2 MTMR14 MTMR6 MTRR MTSS1 MTX3 MXD1 MYCL MYD88 MYLIP MYO9B MYORG MYOZ2 MYPOP MYT1L MZT1 N4BP2L2 NAA50 NACC1 NAMPT NAP1L2 NAPA NCKAP1 NCKIPSD
NCOA3 NCSTN NDFIP1 NDFIP2 NDUFAF8 NDUFB2 NDUFS7 NEXMIF NFAT5 NFATC1 NFATC2IP NFIA NFIL3 NHSL3 NIBAN2 NINJ1 NIPA2 NISCH NKRF NLK NLN NME6 NOLC1 NPAT NR2C2
NR4A1 NR6A1 NRAS NRIP1 NUAK1 NUBPL NUDT21 NUFIP2 NUMB NUP43 NUP50 NUP54 NUP98 NUS1 NXPE3 OAT OGT OSBPL1A OTUB1 PABPC4L PALM PALM2AKAP2 PALS1 PANX1 PAPOLG
PARD3 PARD6B PASK PATL1 PCLAF PCNX1 PDCD4 PDE12 PDE4DIP PDGFRA PDLIM5 PEA15 PEAK1 PEDS1-UBE2V1 PEG10 PEX10 PFKFB2 PGAM1 PGM2L1 PHC3 PHF12 PHF20 PHF6 PHLPP2 PI15
PIGS PIP5K1A PJA2 PKDCC PLA2G12A PLCG1 PLCXD3 PLEKHA5 PLEKHO2 PLK1 PLPP3 PLXNA1 PLXNA4 PMAIP1 PNISR PNKD PNPO PNRC1 POC1B-GALNT4 POGK POLR2J3 POLR3D POLR3H POPDC2 POU3F2
PPA1 PPIP5K2 PPP1CB PPP1R12A PPP1R15B PPP1R3C PPP2R1B PPP2R5A PPP2R5E PPP3CA PPP3R1 PPP4R3B PPP6R3 PRC1 PRDM1 PREPL PRICKLE2 PRKACB PRKCA PRKCB PRKDC PRMT1 PRMT6 PRPF4 PRRC1
PRSS8 PRXL2A PSMB5 PSME3 PTAR1 PTBP1 PTBP3 PTEN PTP4A1 PTP4A2 PTPN11 PTPN4 PTPRF PTPRJ PTPRK PURB PWWP2A PYGO2 QARS1 QKI QTMAN RAB14 RAB18 RAB1B RAB22A
RAB2A RAB2B RAB31 RAB33B RAB3GAP2 RAB40C RAB8B RABGAP1 RAF1 RAI2 RALGAPB RANBP10 RAP1B RAP1GAP2 RAP2B RAP2C RAPGEF2 RARA RASGEF1B RASSF3 RASSF8 RB1CC1 RBBP4 RBL2 RBM47
RBM8A RC3H1 RC3H2 RCCD1 RCOR1 RDH10 RDX RECK REEP4 REEP5 RELL1 RELT RFFL RFX4 RGMB RGS4 RICTOR RIMOC1 RIN2 RLIM RMDN3 RNF111 RNF114 RNF149 RNF19A
RNF220 RNF26 RNF38 RNF44 RO60 ROMO1 RORA RP2 RPL10A RPL36A-HNRNPH2 RPS6KB2 RRAGA RREB1 RRM2B RRN3 RRP1B RSF1 RTCB RTF2 RTL6 RTN4 RUNX2 S100PBP S1PR1 S1PR2
SAMD12 SAMD4B SATB1 SATB2 SCAF11 SCARA3 SCRN1 SDC1 SEC11A SEC24A SECISBP2 SECISBP2L SELENOI SEMA4C SEMA4G SEPHS1 SERBP1 SERF2 SERP1 SESN3 SETD7 SFT2D2 SGK1 SH3BGRL SH3BP5
SH3D19 SHCBP1 SHISA5 SHPRH SHROOM2 SIGMAR1 SIN3B SIRT3 SLC16A2 SLC19A2 SLC1A2 SLC1A4 SLC20A2 SLC24A3 SLC2A10 SLC2A3 SLC35E1 SLC35F6 SLC38A1 SLC39A10 SLC39A13 SLC39A14 SLC39A9 SLC41A3 SLC44A1
SLC49A4 SLC6A15 SLC6A17 SLC6A8 SLC71A2 SLC7A11 SLC7A2 SLC7A5 SLC9A6 SLITRK5 SLK SLTM SMAD3 SMAD9 SMARCE1 SMCHD1 SMG1 SMG5 SMG7 SMIM43 SMPD4 SMURF2 SNRPN SNTB2 SNURF
SNX16 SNX24 SOCS3 SOCS4 SOCS6 SON SORBS2 SOX5 SP2 SPARC SPATA2 SPG21 SPIRE1 SPNS1 SPTLC2 SPTSSA SPTSSB SRSF1 SRSF2 SRSF6 SRSF7 SSR3 STARD3NL STAT5B STK24
STOX2 STT3B STX11 STX6 STXBP1 SUFU SUGP2 SUPT16H SUZ12 SYNJ1 SYNJ2 SYPL1 SYT1 SYT14 SZRD1 TACC1 TAF4 TAOK1 TBC1D16 TBL1XR1 TBPL1 TBX18 TCF12 TCP11L2 TEAD1
TECPR2 TEK TENT2 TEX261 TFAM TFRC TGFBR3 TGIF1 THAP5 THAP6 THUMPD1 THUMPD3 TIAM1 TIMP2 TJP1 TK2 TMED2 TMED5 TMEM106B TMEM117 TMEM123 TMEM167A TMEM214 TMEM237 TMEM245
TMEM25 TMEM33 TMEM43 TMEM45A TMEM63C TMF1 TMOD2 TNFAIP3 TNFRSF10B TNFRSF1A TNPO1 TNPO2 TNRC6A TNRC6B TOLLIP TOMM20 TOMM22 TOX4 TP53 TPD52 TPM1 TPRG1L TRAF2 TRAK2 TRAM2
TRIM33 TRIM35 TRIM44 TRIM59 TRIP12 TRNP1 TRPS1 TRUB1 TSC22D2 TSKU TSPAN12 TSPAN3 TSPYL1 TSTD2 TTC4 TVP23B TWF1 TWSG1 TXLNA TXLNG TXNDC16 UBE2B UBE2D2 UBE2D3 UBE2E2
UBE2H UBE2K UBE2N UBE2O UBE2Q2 UBE2V1 UBE4A UBN1 UBP1 UBQLN1 UBR4 UBTD2 UBXN2B UHMK1 UNC13A UPK3BL2 USP22 USP3 USP37 USP6NL USP8 USP9X VAPA VAT1 VCAN
VCL VGLL3 VHL VPS25 VTA1 WASF3 WBP1L WBP4 WDFY1 WDR1 WDR36 WDR37 WDR47 WDR48 WDR5 WDR7 WDR82 WNK1 WNT7B WTAP XIAP XPO5 YAP1 YIPF6 YOD1
YTHDF1 YWHAG YY1AP1 ZBED3 ZBTB21 ZBTB34 ZBTB39 ZBTB4 ZBTB5 ZC3H12C ZC3HAV1 ZDHHC23 ZDHHC7 ZFAND5 ZFP36L1 ZFPM2 ZFX ZIC2 ZKSCAN1 ZMAT3 ZMYND11 ZNF10 ZNF106 ZNF138 ZNF141
ZNF148 ZNF208 ZNF264 ZNF292 ZNF445 ZNF451 ZNF460 ZNF493 ZNF507 ZNF516 ZNF521 ZNF561 ZNF562 ZNF566 ZNF584 ZNF607 ZNF664 ZNF697 ZNF704 ZNF721 ZNF738 ZNF747 ZNF761 ZNF770 ZNF791
ZNF805 ZSWIM4 ZXDB
